Kinase: NTRK1 (neurotrophic receptor tyrosine kinase 1)
Species: Homo sapiens
Database: KEA3, PhosD.All library
Content: substrates predicted by PhosD

Predicted substrates (178):
FGFR1, RELA, ERBB3, FYN, MAPK6, CSF1R, STAT5B, SHC1, PTPRF, IL6ST, TNK2, TGFBR2, MST1R, USP9Y, DNM2, GHR, FER, APC2, RET, FRS2, GAB2, CEACAM1, NTRK3, FERMT2, NEK2,
EPHA2, LCK, PLCG1, GAB1, ERBB4, DOK1, MAPKAPK2, CTNND1, AKT1, PTPRG, PPP2R5A, PRKCD, CSNK1D, IL2RG, CSNK1A1, PLK1, FCGR1A, ARAP1, KIT, LTK, DDR2, SOS2, MATK, NUMB, IGF1R,
PTPN6, SH2B1, GRB7, PIK3C2B, PTPN14, NLK, MET, STAT5A, DAG1, APC, KDR, TEC, SHC3, CBLC, PKP2, RANBP2, PRKCA, FLT4, VAV3, CD3E, SYK, JAK2, ITGB4, RASA1, CSK,
CDK2, LCP2, CHUK, MAPK9, GRAP, ABL1, PTK7, SOS1, MAP4K1, PHLDA3, LYN, AP2B1, PIK3R1, NTRK1, CTNND2, AP3D1, CDON, MPL, CSNK2A1, CSF2RB, MAPK3, PTK2, TEK, LATS2, AP2A1,
NTRK2, PTK2B, MAPK1, ERBB2, PLCG2, CSNK1E, JUP, CDK6, CD22, DOK2, SRC, ARMC8, IRS2, PTPRK, MAPK14, FCGR2B, RYK, PTPRZ1, PDGFRB, MYO7A, EPS8, USP9X, SHC2, EPOR, FCGR3A,
FCGR2A, ULK1, PTPN11, CRK, PKD1, STK39, GSK3B, PTPRU, SH2B2, BOC, HTT, NFKB1, AXL, NF2, TRRAP, IKBKB, IRS1, FLT1, EGFR, GRAP2, ALK, MAPK8, DDR1, PTPRM, PECAM1,
PTPRO, TGFBR1, INPP5D, CLTC, PRKDC, IL4R, VAV1, EZR, SPTBN1, PTPN13, CRKL, LRRK1, TNIK, PTPRB, PTPRJ, IFRD1, IL2RB, GRB2, CBL, AP2A2, CBLB, ILK, INSR, PIK3R2, APPL1,
INPPL1, ZAP70, BCR
